Organism: Homo sapiens
Source: Enrichr library Orphanet Augmented 2021
Set type: genes associated with a disease
Resource: http://www.orphadata.org/

Genes (101):
HOXC13, SIX4, NR2F1, SP9, PRR36, DNAI1, ZIC2, WNT3A, LHX6, VAX1, SCGB1A1, FOLR1, MAPK15, JAG2, TBX1, MATCAP2, PRDM13, FOXA1, PIERCE1, EN2, CKB, ARFGEF3, C6orf118, PAX9, DLX1,
AMY1C, DUSP9, HOXD13, ISL1, IRS4, CCNO, JPH1, SEMA3E, HMX1, HS6ST2, FOXN4, WWC1, KCNG3, PRPH, CGN, GGTLC1, SIX1, PCLO, FOXD3, SFTA3, NMU, ZBTB45P1, DMRT3, CXCL17, DNAH5,
MNX1, DLX2, ERICH2, RPRM, MARK1, IRX3, CSPG5, C1QL4, CFAP77, EYA4, ZBTB45P2, SPEF1, PRKAA2, ELFN2, FOXE1, ODAD2, ALKAL1, GBX1, LRRIQ1, ESX1, DNAAF3, CDKL2, MCIDAS, BARHL2, CXADR,
FAXC, SFTPC, CFAP52, CLPSL2, SERTAD4, FOXC1, FAM131C, GAD1, INPP5J, HELT, TFAP2A, SFTPA1, WNT7B, OTX1, FEZF1, USP43, SFTPA2, KRT16P2, DMRTA2, TP73, LHX9, FOXO6, SIX2, NKX2-1, CFAP43,
CTXN1

Gene list: Brain-lung-thyroid syndrome ORPHA:209905
